# glycerol kinase activity

Organism: Candida tropicalis MYA-3404
Source: Gene Ontology annotations
Aspect: molecular function
Evidence codes: IEA electronic annotation

Catalysis of the reaction: ATP + glycerol = sn-glycerol 3-phosphate + ADP + 2 H+.

Genes annotated directly (1):
- GUT1 (glycerol kinase): enables, IEA

Identifier: GO:0004370
Parent terms: is a kinase activity; is a phosphotransferase activity, alcohol group as acceptor
